Set: hsa-miR-650
Species: Homo sapiens
Database: Harmonizome dataset TargetScan Predicted Conserved microRNA Targets
Description: microRNA 650. microRNAs (miRNAs) are short (20-24 nt) non-coding RNAs that are involved in post-transcriptional regulation of gene expression in multicellular organisms by affecting both the stability and translation of mRNAs. miRNAs are transcribed by RNA polymerase II as part of capped and polyadenylated primary transcripts (pri-miRNAs) that can be either protein-coding or non-coding. The primary transcript is cleaved by the Drosha ribonuclease III enzyme to produce an approximately 70-nt stem-loop precursor miRNA (pre-miRNA), which is further cleaved by the cytoplasmic Dicer ribonuclease to generate the mature miRNA and antisense miRNA star (miRNA*) products. The mature miRNA is incorporated into a RNA-induced silencing complex (RISC), which recognizes target mRNAs through imperfect base pairing with the miRNA and most commonly results in translational inhibition or destabilization of the target mRNA. The RefSeq represents the predicted microRNA stem-loop. [provided by RefSeq, Sep 2009] (NCBI Entrez Gene Database, 723778)
Link: http://www.targetscan.org/cgi-bin/targetscan/vert_70/targetscan.cgi?mirg=hsa-miR-650
Set type: microRNA
Association: target gene-microRNA associations predicted using conserved miRNA seed sequences
Measurement: association by computational motif search

Genes (367):
MTM1, MITF, SIX5, AGPAT4, LOC100505478, CD300LG, GCLM, NCOA1, ATG12, LTA, SYDE1, RAB2B, USP51, CHD6, CUL2, RNF4, NONO, LRP6, ZSCAN29, RGS7, ING4, AOPEP, TRPC3, MAP7D2, PDE1B,
PCDH7, SH3RF2, NYX, B3GALT1, LDB1, DIPK2B, SLAMF8, EXOG, SCN4A, AXL, NEURL4, PTPRJ, FAM221B, GPR83, HCLS1, MYBPHL, JOSD1, KLF6, DLG4, KLHL29, CSDC2, LTN1, FCHSD2, PLA2G4E, CREB1,
GPR162, GAB2, LEMD2, GRIN2D, TRAF4, DHDDS, PIK3C2B, PIANP, KCNC4, USP2, PDS5A, ALX3, GDAP1, EIF4EBP1, AHCYL2, KPRP, EMID1, OSBPL7, TRIOBP, CCDC120, SPHK2, GPX3, ATP6V1A, YIPF6, S100A14,
FGD1, MAPKBP1, TNRC6B, BICRA, DLL4, GMFB, SLC8A1, SMG1, KCNIP1, CHRNB2, TFCP2L1, PPP6R1, CHRDL1, PLEC, BCAT1, KLHL3, ERLIN2, PBX1, NAB2, SLC41A1, DHX15, S100PBP, SYNPO, PCLO, AKT2,
NKAIN1, MBD6, TMEM266, KDM2A, RNF144B, SEL1L, GOLGA7B, FBXO21, FHIP2A, AQP2, ECE2, MTA2, RAPGEF2, ANXA4, PSD2, CEP350, LRRC10B, CORO2B, RBM23, ZC2HC1C, FHDC1, FAM53C, GPC6, PRR3, ANKRD49,
DLGAP2, SLC6A6, TET3, GPR68, RASSF1, VPS26B, PALM2AKAP2, RFX7, SENP5, BCL11B, MPPED2, SCD, DCP2, TAOK1, RUSC2, TMEM63A, GDF11, CDKAL1, SMARCD2, DGCR8, FANCE, PCYT1B, ARHGDIA, CSNK1G3, PIK3R1,
C1orf52, CCSER2, PTPN7, UBE3A, DCAF11, JPH4, FBXW11, SREK1IP1, C6orf15, MOB3C, EEIG1, RIMS4, VCL, FNBP1, YBX2, CAPN6, ZFP14, PAPOLG, CDH24, GALNT10, OLFML2A, SEPTIN9, DNAH11, PIM1, STAT3,
ANP32E, ELAPOR1, METTL9, CERS2, CORO6, HSPBP1, SGSM2, TRAF1, ATOSB, SNX33, ZFHX2, FAM168B, PEG10, SLC36A1, CAPN5, PPP2R3A, TOM1, CBX5, ZFHX4, QRICH2, PPP1R13L, RETREG2, RIPOR1, USB1, SESN2,
SSC4D, FNDC5, ZMYM3, WNT1, ZDHHC8, LRRC59, THTPA, MYD88, PDE11A, SPEG, SYT9, ORAI3, GLP1R, PGPEP1, KCMF1, ALX4, LENG8, CELF3, UBALD1, MYRIP, PLEKHG5, SLC30A4, PCDHGA10, PCDHGB7, PCDHGB2,
PCDHGB5, PCDHGB6, PCDHGB4, PCDHGB1, PCDHGB3, SFXN2, PCDHGA8, PCDHGA2, PCDHGA11, PCDHGC3, PCDHGA3, PCDHGA1, PCDHGC4, PCDHGA6, PCDHGA7, PCDHGC5, DRG2, PCDHGA12, PCDHGA4, PCDHGA9, PCDHGA5, RNF122, RAB5B, ZFYVE1, GMIP,
ATG14, SHISA9, CTNND1, BEGAIN, TCTA, FAM193B, ALPK3, SERBP1, POU2F2, RAPGEF1, CDHR1, ARHGAP1, SRSF1, PHF21A, ELL, CBL, CAMKK1, SLAIN2, ZSWIM5, ATOH8, MTHFR, IQSEC2, RYBP, ETS1, SDC3,
TMLHE, ASIC1, SPNS2, ERF, HNRNPUL1, RAB11FIP5, NECAB3, PEX26, DSEL, WNT4, ZSWIM6, EFNB1, RBM14, TRAM2, VANGL1, PICK1, NUDT4, ZFTA, UBE2M, ETNK2, NFASC, NRGN, IGF2BP1, FLNA, CDR2L,
PITPNM3, ANKRD52, NCOR2, PRKACA, WIZ, PLPP6, SOX13, NCS1, KIF21B, NRF1, USF2, SLC25A1, DPYSL5, KCNA1, LYPLA2, PLEKHO2, AGFG2, FBRS, WBP1L, PIP4K2B, SYT7, RTL5, NALF2, TCF4, ARK2C,
RAB3B, DCANP1, SYT13, PPP1R9B, HOXC13, SEMA5A, SSPN, GIGYF1, PSKH1, WASF2, RAP1GAP2, ATXN7L3B, HTT, AMOT, TNS1, CHTF8, GRIK3, RBFOX2, SHC1, WDTC1, ONECUT2, MAPK8IP3, CREB5, CNP, CLIC5,
LSM8, VAX1, RBBP4, SORL1, ZDHHC9, SOX12, SUSD6, SNPH, ZNF618, MAPK1, RIMS3, CRTC3, GATAD2B, NR2C2, CYB561D1, MLH3, DLG3
